Organism: Danio rerio
Source: Gene Ontology annotations
Aspect: molecular function
Evidence codes: IBA biological aspect of ancestor

Genes annotated directly (2):
- utp23: enables, IBA
- mrps18a (mitochondrial ribosomal protein S18A): enables, IBA

GO term: small ribosomal subunit rRNA binding
Binding to small ribosomal subunit RNA (SSU rRNA), a constituent of the small ribosomal subunit. In S. cerevisiae, this is the 18S rRNA.
Identifier: GO:0070181
Synonyms: 18S rRNA binding; SSU rRNA binding
Parent terms: is a rRNA binding
